Pathway: Galactosemia III
Species: Rattus norvegicus
Database: SMPDB, Enrichment Map gene sets
Identifier: SMP0000496
Note: members projected from human orthologs

Genes (8):
- Gale (UDP-galactose-4-epimerase)
- Galk1 (galactokinase 1)
- Galt (galactose-1-phosphate uridylyltransferase)
- Gck (glucokinase)
- Pgm1 (phosphoglucomutase 1)
- Ugdh (UDP-glucose 6-dehydrogenase)
- Ugp2 (UDP-glucose pyrophosphorylase 2)
- Uxs1 (UDP-glucuronate decarboxylase 1)
